microRNA set: AFF3
Species: Homo sapiens
Database: miEAA, NPInter mature

microRNAs (4):
- hsa-miR-1323
- hsa-miR-3065-3p
- hsa-miR-548o-3p
- hsa-miR-628-3p
